HINT1 (Homo sapiens): relations recorded in curated interaction databases

HINT1 interacts with ACOT1 (BioGRID) [PMID 31536960]; ACTC1 (BioGRID) [PMID 30890647]; ACTL6A (IntAct/BioGRID) [PMID 26186194, 28514442]; AK1 (BioGRID) [PMID 31536960]; AKR1B1 (BioGRID) [PMID 26344197]; AKR1B10 (BioGRID) [PMID 26344197]; AKR1B15 (BioGRID) [PMID 26344197]; AMMECR1 (BioGRID) [PMID 33961781]; ANXA1 (BioGRID) [PMID 31536960]; ARHGDIA (BioGRID) [PMID 26344197]; BAG1 (BioGRID) [PMID 34428256]; BAP1 (BioGRID) [PMID 35446349]; BID (BioGRID) [PMID 31536960]; BRD4 (BioGRID) [PMID 32416067]; BTRC (BioGRID) [PMID 26520111]; C1orf198 (BioGRID) [PMID 31536960]; C1orf53 (BioGRID) [PMID 31536960]; CA2 (BioGRID) [PMID 35831314]; CAMKK2 (IntAct/BioGRID) [PMID 32707033, 33961781]; CCNF (BioGRID) [PMID 36114006]; CDC16 (BioGRID) [PMID 21988832]; CDC34 (BioGRID) [PMID 19112177]; CDK9 (IntAct/BioGRID) [PMID 26186194, 28514442, 33961781]; CFTR (IntAct) [PMID 29924966, 36012204]; CLIC4 (BioGRID) [PMID 31536960].
HINT1 interacts with CLIP1 (BioGRID) [PMID 34079125]; CPSF7 (IntAct/BioGRID) [PMID 32296183]; CTNNB1 (BioGRID) [PMID 16014379, 22647378]; DCAF15 (BioGRID) [PMID 31452512]; DDAH2 (BioGRID) [PMID 31536960]; DHX36 (BioGRID) [PMID 22939629]; DUT (BioGRID) [PMID 26344197]; ENO1 (BioGRID) [PMID 26344197, 31536960]; ENO2 (BioGRID) [PMID 26344197]; ENO3 (BioGRID) [PMID 26344197]; ERBB3 (IntAct/BioGRID) [PMID 31980649]; EWSR1 (BioGRID) [PMID 24999758]; EZH2 (BioGRID) [PMID 36517590]; FABP3 (BioGRID) [PMID 26344197]; FABP5 (BioGRID) [PMID 26344197]; FABP7 (BioGRID) [PMID 26344197]; FKBP1A (BioGRID) [PMID 26344197]; FKBP1B (BioGRID) [PMID 26344197]; FKBP2 (BioGRID) [PMID 26344197]; FKBP7 (BioGRID) [PMID 26344197]; FXN (BioGRID) [PMID 31536960]; GATD3 (BioGRID) [PMID 31536960]; GLRX5 (BioGRID) [PMID 31536960]; GNL1 (IntAct/BioGRID) [PMID 28514442]; GPC1 (BioGRID) [PMID 27576135].
HINT1 interacts with GPX4 (BioGRID) [PMID 26344197]; GSTO2 (BioGRID) [PMID 26344197]; GSTT1 (BioGRID) [PMID 26344197]; GUK1 (BioGRID) [PMID 31536960]; HDAC7 (IntAct/BioGRID) [PMID 26186194, 28514442, 33961781]; HDAC9 (BioGRID) [PMID 22647378]; HINT3 (BioGRID) [PMID 33961781]; HLA-A (IntAct) [PMID 34591642]; HLA-B (IntAct) [PMID 17353931]; HSPA1A (BioGRID) [PMID 32687490]; HSPA1B (BioGRID) [PMID 32687490]; HSPA4L (BioGRID) [PMID 26344197]; HSPA7 (BioGRID) [PMID 32687490]; HSPE1 (BioGRID) [PMID 26344197]; INS (BioGRID) [PMID 32457219]; JMJD6 (IntAct/BioGRID) [PMID 24981860]; JMJD8 (BioGRID) [PMID 31536960]; KAT5 (BioGRID) [PMID 16835243]; KDM4D (IntAct/BioGRID) [PMID 24981860]; LACTB2 (BioGRID) [PMID 31536960]; LEF1 (BioGRID) [PMID 16014379]; LRRK2 (IntAct) [PMID 31046837]; LYPLAL1 (BioGRID) [PMID 31536960]; LYRM2 (BioGRID) [PMID 31536960]; MAP2K2 (IntAct/BioGRID) [PMID 32707033].
HINT1 interacts with MAP3K7 (IntAct/BioGRID) [PMID 32707033]; MAPT (IntAct) [PMID 35063084]; MARCKS (BioGRID) [PMID 30942445]; MIF (BioGRID) [PMID 26344197]; MITF (BioGRID) [PMID 22647378]; MPST (BioGRID) [PMID 31536960]; MTAP (BioGRID) [PMID 26344197]; MTPN (BioGRID) [PMID 31536960]; MYC (BioGRID) [PMID 35013218]; MYCN (BioGRID) [PMID 35013218]; NAA40 (BioGRID) [PMID 33916271]; NENF (BioGRID) [PMID 31536960]; NME2 (BioGRID) [PMID 26344197]; NOS2 (BioGRID) [PMID 31536960]; NUTF2 (BioGRID) [PMID 26344197]; OFD1 (IntAct/BioGRID) [PMID 26638075]; OGA (BioGRID) [PMID 33961781]; OXCT1 (BioGRID) [PMID 26344197]; PARK7 (BioGRID) [PMID 26344197, 31536960]; PARP1 (BioGRID) [PMID 35013556]; PDP1 (BioGRID) [PMID 31536960]; PEDS1 (BioGRID) [PMID 26344197]; PEDS1-UBE2V1 (BioGRID) [PMID 26344197]; PFDN2 (BioGRID) [PMID 26344197]; PHOSPHO1 (IntAct/BioGRID) [PMID 28330616].
HINT1 interacts with PIN1 (BioGRID) [PMID 26344197]; PMP2 (BioGRID) [PMID 26344197]; PPA2 (BioGRID) [PMID 31536960]; PPIB (BioGRID) [PMID 26344197]; PRDX2 (BioGRID) [PMID 26344197]; PRDX5 (BioGRID) [PMID 26344197, 31536960]; PRDX6 (BioGRID) [PMID 26344197]; PRKCZ (IntAct/BioGRID) [PMID 32707033]; PRKD2 (IntAct/BioGRID) [PMID 32707033]; PRKN (BioGRID) [PMID 35256949, 35987950]; PRNP (IntAct/BioGRID) [PMID 29791485]; PRPH (BioGRID) [PMID 34079125]; PSAP (BioGRID) [PMID 31536960]; PTGR1 (BioGRID) [PMID 26344197]; PTRHD1 (BioGRID) [PMID 31536960]; RAB11FIP5 (BioGRID) [PMID 31536960]; RAE1 (BioGRID) [PMID 26344197]; RBX1 (BioGRID) [PMID 19112177]; RGN (BioGRID) [PMID 26344197]; RGS17 (BioGRID) [PMID 17126529]; RGS19 (BioGRID) [PMID 17126529]; RGS20 (BioGRID) [PMID 17126529]; RMDN3 (BioGRID) [PMID 32877691]; RNF4 (BioGRID) [PMID 29180619]; RPA3 (IntAct/BioGRID) [PMID 24981860].
HINT1 interacts with RPN2 (BioGRID) [PMID 36168628]; RUVBL1 (BioGRID) [PMID 16014379]; RUVBL2 (BioGRID) [PMID 16014379]; SAR1B (BioGRID) [PMID 35271311]; SCLT1 (IntAct/BioGRID) [PMID 26638075]; SFTPA2 (BioGRID) [PMID 33961781]; SH3BGRL (BioGRID) [PMID 31536960]; SIGMAR1 (HPRD) [PMID 7644499]; SIN3A (BioGRID) [PMID 22647378]; SNCA (BioGRID) [PMID 36634849]; SNRNP27 (IntAct/BioGRID) [PMID 28514442]; SNX24 (IntAct/BioGRID) [PMID 28514442]; SOD1 (IntAct/BioGRID) [PMID 29128334]; SP1 (BioGRID) [PMID 19112177]; SPR (BioGRID) [PMID 26344197]; SRI (BioGRID) [PMID 31536960]; STIL (IntAct/BioGRID) [PMID 26638075]; STIP1 (BioGRID) [PMID 26344197]; TAGLN (BioGRID) [PMID 26344197]; TAGLN2 (BioGRID) [PMID 26344197]; TAGLN3 (BioGRID) [PMID 26344197]; TBCA (BioGRID) [PMID 31536960]; TENM1 (BioGRID) [PMID 25648896]; TIGAR (BioGRID) [PMID 31536960]; TKT (BioGRID) [PMID 26344197].
HINT1 interacts with TNIP2 (BioGRID) [PMID 27609421]; TRIM25 (BioGRID) [PMID 29117863]; TRIM29 (IntAct) [PMID 7644499]; TRIM67 (BioGRID) [PMID 36215168]; TXN (BioGRID) [PMID 26344197]; TXN2 (BioGRID) [PMID 31536960]; TXNDC12 (BioGRID) [PMID 31536960]; U2AF2 (BioGRID) [PMID 26641092]; UBE2V1 (BioGRID) [PMID 26344197]; UCHL3 (BioGRID) [PMID 26344197]; UFC1 (BioGRID) [PMID 26344197]; UNK (BioGRID) [PMID 25737280]; USP40 (BioGRID) [PMID 35605301]; VCP (BioGRID) [PMID 29540532]; VHL (IntAct) [PMID 17353931]; VPS33A (BioGRID) [PMID 29778605]; ZNF131 (BioGRID) [PMID 33961781]; ZNF217 (BioGRID) [PMID 35831314]; ZRANB1 (BioGRID) [PMID 35944360].
HINT1 is in a complex with CDC34 (CORUM) [PMID 19112177]; KAT5 (CORUM) [PMID 16835243]; RBX1 (CORUM) [PMID 19112177]; SP1 (CORUM) [PMID 19112177].